tyrosinemia type III
Xenopus tropicalis, Alliance of Genome Resources disease annotations

A tyrosinemia that has material basis in deficiency of 4-hydroxyphenylpyruvate dioxygenase disrupting the break down of tyrosine.

Identifier: DOID:0050727
Synonyms: 4 hydroxyphenol pyruvic acid oxidase deficiency disease; 4-hydroxyphenylpyruvate dioxygenase deficiencies; 4-hydroxyphenylpyruvate dioxygenase deficiency; 4 hydroxyphenylpyruvate dioxygenase deficiency disease; 4-hydroxyphenylpyruvic acid oxidase deficiency; hereditary tyrosinemia, type III
Parent terms: is a tyrosinemia
Evidence codes: IEA electronic annotation

Associated genes (1):
- hpd (4-hydroxyphenylpyruvate dioxygenase): implicated via orthology, IEA based on HPD (Hsa), Hpd (Dme), Hpd (Mmu)
